Organism: Homo sapiens
Source: Harmonizome dataset DISEASES Text-mining Gene-Disease Association Evidence Scores 2025
Set type: disease
Association: gene-disease associations from automated text-mining of biomedical literature
Measurement: association by text-mining

Genes (56):
- TMEM268 (transmembrane protein 268)
- TNF (tumor necrosis factor)
- RBM26 (RNA binding motif protein 26)
- IL1B (interleukin 1 beta)
- MUC5B (mucin 5B, oligomeric mucus/gel-forming)
- IL6 (interleukin 6)
- TGFB1 (transforming growth factor beta 1)
- SCGB1A1 (secretoglobin family 1A member 1)
- HSPA1L (heat shock protein family A (Hsp70) member 1 like)
- NLRP3 (NLR family pyrin domain containing 3)
- IL1A (interleukin 1 alpha)
- HSPA1A (heat shock protein family A (Hsp70) member 1A)
- CD4 (CD4 molecule)
- CXCL8 (C-X-C motif chemokine ligand 8)
- FN1 (fibronectin 1)
- CRP (C-reactive protein)
- IRX2 (iroquois homeobox 2)
- GPX2 (glutathione peroxidase 2)
- CD8A (CD8 subunit alpha)
- BPIFA1 (BPI fold containing family A member 1)
- ALB (albumin)
- GPX6 (glutathione peroxidase 6)
- GPX5 (glutathione peroxidase 5)
- ACR (acrosin)
- GPX8 (glutathione peroxidase 8 (putative))
- GPX7 (glutathione peroxidase 7)
- IL18 (interleukin 18)
- CD68 (CD68 molecule)
- GPX3 (glutathione peroxidase 3)
- R3HDM4 (R3H domain containing 4)
- CARD8 (caspase recruitment domain family member 8)
- IFNG (interferon gamma)
- EPHX1 (epoxide hydrolase 1)
- FAM13A (family with sequence similarity 13 member A)
- SERPINA1 (serpin family A member 1)
- MMP9 (matrix metallopeptidase 9)
- EFCAB14 (EF-hand calcium binding domain 14)
- HSPA1B (heat shock protein family A (Hsp70) member 1B)
- IL4 (interleukin 4)
- MUC1 (mucin 1, cell surface associated)
- IL10 (interleukin 10)
- TOPBP1 (DNA topoisomerase II binding protein 1)
- CASP1 (caspase 1)
- FOLH1 (folate hydrolase 1)
- GSTM1 (glutathione S-transferase mu 1)
- PSD (pleckstrin and Sec7 domain containing)
- PDE3A (phosphodiesterase 3A)
- HSPB3 (heat shock protein family B (small) member 3)
- CD274 (CD274 molecule)
- RASSF1 (Ras association domain family member 1)
- SRPRA (SRP receptor subunit alpha)
- TMEM68 (transmembrane protein 68)
- IL13 (interleukin 13)
- ALK (ALK receptor tyrosine kinase)
- PTGIS (prostaglandin I2 synthase)
- KRT19 (keratin 19)

Gene list: Anthracosis
